receptor-mediated endocytosis involved in cholesterol transport
Homo sapiens, Gene Ontology annotations

A receptor-mediated endocytosis process involved in intracellular cholesterol transport.

Identifier: GO:0090118
Parent terms: is a receptor-mediated endocytosis; is a intracellular transport; part of intracellular cholesterol transport
Aspect: biological process
Evidence codes: IBA biological aspect of ancestor; IMP mutant phenotype

Genes annotated directly (2):
- LDLR (low density lipoprotein receptor): involved in, IMP (part of low-density lipoprotein particle clearance; part of cholesterol import; part of cholesterol homeostasis; part of cellular response to low-density lipoprotein particle stimulus; has input low-density lipoprotein particle) PMID:6299582; IBA
- LDLRAP1 (low density lipoprotein receptor adaptor protein 1): involved in, IMP (has input low-density lipoprotein particle; part of low-density lipoprotein particle clearance) PMID:12417523; IMP (has input low-density lipoprotein particle; part of low-density lipoprotein particle clearance) PMID:12464675; IMP (has input low-density lipoprotein particle; part of low-density lipoprotein particle clearance) PMID:15166224
